Gene set: meiotic chromosome segregation (GO:0045132)
Species: Drosophila melanogaster
Database: FlyEnrichr library GO Biological Process GeneRIF
Set type: genes linked to the term through PubMed papers that mention both

Genes (14):
- wdb (widerborst)
- Brca2 (BRCA2, DNA repair associated)
- klar (klarsicht)
- Klp61F (Kinesin-like protein at 61F)
- Sse (Separase)
- Cenp-C (Centromeric protein-C)
- cid (centromere identifier)
- mud (mushroom body defect)
- koi (klaroid)
- Blm (Bloom syndrome helicase)
- cal1 (chromosome alignment defect 1)
- pds5 (precocious dissociation of sisters 5)
- wrd (well-rounded)
- mei-S332 (meiotic from via Salaria 332)
